Organism: Homo sapiens
Source: DSigDB
Evidence: text mining of abstracts

Genes named with it (15):
- ACHE (acetylcholinesterase (Yt blood group)): PMID 23050896, 22577543, 20648205, 22429221, 23975902, 21651906
- ARSA (arylsulfatase A): PMID 21991736, 23281706, 21802630, 24700898, 22923822, 22179922
- ATP8A2 (ATPase phospholipid transporting 8A2): PMID 20822463, 22003223, 19597709, 22178987, 20361315
- BRD1 (bromodomain containing 1): PMID 21333706, 21169610, 20353485, 23499689, 21816147, 20047711
- CYP2C8 (cytochrome P450 family 2 subfamily C member 8): PMID 23355638, 23355638, 20570945, 21317414, 20880642
- CYREN (cell cycle regulator of NHEJ): PMID 24411570, 23087879, 21038089, 23565482, 22016154
- DDR2 (discoidin domain receptor tyrosine kinase 2): PMID 24839998, 21151674, 20166797, 21675874, 20067430, 20093317
- GCG (glucagon): PMID 23888314, 23155712, 23729606, 21253359, 21253359, 21099312
- GGH (gamma-glutamyl hydrolase): PMID 21521260, 19028836, 23795255, 23878479, 24723909, 21349805
- IGFBP1 (insulin like growth factor binding protein 1): PMID 21978975, 24015042, 20395672, 23002034, 24927347, 24927347
- INS (insulin): PMID 23795255, 22645144, 23155712, 22726656, 21447002, 23322583
- NDOR1 (NADPH dependent diflavin oxidoreductase 1): PMID 20007733, 22040728, 24223972, 24374198, 24508745
- POMC (proopiomelanocortin): PMID 22661134, 22182462, 20196409, 21783176, 21205416, 23590881
- SLC25A20 (solute carrier family 25 member 20): PMID 24534171, 22039843, 20064624, 20128952, 21376725, 21172031
- TSPAN1 (tetraspanin 1): PMID 23450822, 21769568, 21963947, 21097663, 20002103, 23757186

Compound: clonidine
